# Angel-shaped phalango-epiphyseal dysplasia

Organism: Homo sapiens
Source: Orphanet rare diseases and associated genes

A form of acromelic dysplasia characterized by the distinctive radiological sign of angel-shaped middle phalanges, a typical metacarpophalangeal pattern profile (mainly affecting first metacarpals and middle phalanges of second, third and fifth digits, which all appear short), epiphyseal changes in the hips and, in some, abnormal dentition and delayed bone age.

Associated genes (1):
- GDF5 (growth differentiation factor 5): disease-causing germline mutation(s) (loss of function), PMID:15173244 PMID:22828428

Identifier: ORPHA:63442
Parent terms: is a Acromelic dysplasia
